regulation of T cell apoptotic process
Homo sapiens, Harmonizome dataset GO Biological Process Annotations 2025

Any process that modulates the occurrence or rate of T cell death by apoptotic process. (Gene Ontology, GO_0070232)

Link: http://amigo.geneontology.org/amigo/term/GO:0070232
Set type: biological process
Association: gene-biological process associations from curated gene annotations
Measurement: association by literature curation

Genes (13):
JAK3, PRELID1, PRKCQ, LGALS3, PDCD1, IDO1, PERP, PRKD2, CCL5, RIPK3, LGALS16, BPNT1, CD274
